nuclear polyadenylation-dependent rRNA catabolic process
Xenopus tropicalis, Gene Ontology annotations

The chemical reactions and pathways occurring in the nucleus and resulting in the breakdown of a ribosomal RNA (rRNA) molecule, including RNA fragments released as part of processing the primary transcript into multiple mature rRNA species, initiated by the enzymatic addition of a sequence of adenylyl residues (polyadenylation) at the 3' end the target rRNA.

Identifier: GO:0071035
Parent terms: is a nuclear RNA surveillance
Aspect: biological process
Evidence codes: IBA biological aspect of ancestor

Genes annotated directly: involved in, IBA (7):
- exosc3 (exosome component 3)
- zcchc7 (zinc finger, CCHC domain containing 7)
- exosc10 (exosome component 10)
- exosc2 (exosome component 2)
- exosc8 (exosome component 8)
- exosc7 (exosome component 7)
- exosc9 (exosome component 9)
